GO term: ceramide transport
Species: Sus scrofa
Database: Gene Ontology annotations
Description: The directed movement of ceramides into, out of or within a cell, or between cells, by means of some agent such as a transporter or pore. Ceramides are a class of lipid composed of sphingosine linked to a fatty acid.
Identifier: GO:0035627
Parent terms: is a lipid transport; is a nitrogen compound transport
Child terms with annotated genes: ER to Golgi ceramide transport (3); ceramide translocation (3); ceramide 1-phosphate transport (4); ganglioside GM1 transport to membrane (1)
Aspect: biological process
Evidence codes: IBA biological aspect of ancestor; IEA electronic annotation

Genes annotated directly (2):
- ABCA12 (ATP binding cassette subfamily A member 12): involved in, IEA
- OSBP (oxysterol binding protein): involved in, IEA

Genes annotated directly: involved in, IBA (4):
A0A8W4FFD2 GLTP GLTPD2 PLTP

Further genes annotated to more specific terms (8):
A0A287AE00 ABCA2 ABCB1 CERT1 MTTP PLEKHA8 PSAP SGPP1
